Organism: Homo sapiens
Source: KEA3, prePPI library
Content: binding partners predicted by PrePPI

Interacting proteins (504):
ABHD5, ABL1, ACSL5, ACVR1, ACVR2A, ADAM9, ADIPOQ, ADRA1B, ADRB2, AGAP1, AKT1, AKT2, AKT3, ALMS1, APC, APOA4, APOE, APP, ARNT, ARRB1, ARRB2, ASAP1, ASB1, ATG4B, ATM,
AURKA, BARD1, BBS2, BBS9, BCCIP, BCL3, BCL6, BCR, BECN1, BMP7, BMPR1A, BMPR2, BMX, BRAF, BRCA1, BTRC, BUB1B, CAMK1, CAMK2A, CAMK2D, CAMK4, CAMKK1, CAMKK2, CAND1, CAPN1,
CARD11, CASK, CASP3, CAV1, CAV3, CBLB, CCDC85B, CCNB1, CCND1, CCND2, CCNF, CCNG1, CD276, CD28, CD2AP, CD4, CD40LG, CD81, CD83, CDC37, CDK1, CDK10, CDK11B, CDK13, CDK2,
CDK4, CDK5, CDK5R1, CDK6, CDK7, CDK8, CDK9, CDKL2, CDKN1A, CDKN1B, CDKN2A, CEBPA, CEBPB, CHEK1, CHUK, CILK1, CIT, CLN6, COP1, CPT1A, CREB1, CRK, CSK, CSNK1A1, CSNK1D,
CSNK1E, CSNK2A1, CSNK2A2, CTBP1, CTBP2, CTNNB1, CUL1, CUL3, CXCR4, DAPK1, DAPK2, DAPK3, DCLK1, DCLK2, DNAJA3, DUSP6, DUSP7, DUSP9, DVL1, EGFR, EGLN2, EIF2AK3, EIF4A1, EIF4A3, EIF4B,
ELANE, ENPP1, EP300, EPHA3, EPHA4, EPHB2, ERBB2, ERBB3, ERBB4, ESYT2, F2, FABP1, FAF1, FBXW11, FGFR1, FLNA, FLT1, FN1, FNDC3B, FOXJ1, FOXP3, FYN, GADD45A, GCLC, GHRL,
GHSR, GIPC1, GIT1, GJA1, GNAI2, GNAQ, GPC3, GPS2, GRB10, GRB2, GRK2, GRK5, GSK3A, GSK3B, HDAC1, HDAC2, HDAC6, HEXIM1, HGS, HIF1A, HIPK2, HIPK3, HSP90AB1, HSP90B1, HSPA5,
HSPD1, IDO1, IFNAR1, IFNG, IFT52, IFT88, IKBKB, IKBKE, IL10, IL1B, IL20RB, IL21, IL6ST, ILK, INHA, INHBA, INHBB, INPP5D, INPPL1, INSR, IRAK1, IRAK3, IRAK4, IRF4, IRS1,
IRS2, ITCH, ITGA1, ITGB3, ITK, JAK1, JAK2, KALRN, KAT5, KIDINS220, KIT, LAG3, LAMA4, LAMB3, LATS1, LATS2, LAX1, LCK, LIMK1, LIMK2, LRRK2, LTBP4, LYN, MADD, MAK,
MAP2K1, MAP2K3, MAP2K6, MAP2K7, MAP3K1, MAP3K10, MAP3K11, MAP3K12, MAP3K13, MAP3K14, MAP3K2, MAP3K20, MAP3K21, MAP3K3, MAP3K4, MAP3K5, MAP3K6, MAP3K7, MAP3K8, MAP4K1, MAP4K5, MAPK1, MAPK14, MAPK15, MAPK3,
MAPK8, MAPK8IP1, MAPK8IP3, MAPKAPK2, MARK2, MARK3, MARK4, MAST1, MAST2, MAST3, MAST4, MASTL, MATK, MDM2, MDM4, MED1, MEN1, MKNK2, MLLT1, MTOR, MYLIP, MYLK, N4BP1, NCK2, NCOR2,
NEDD4, NEDD4L, NEK11, NEK3, NEK4, NEK6, NEK8, NEK9, NFKB1, NFKBIA, NIM1K, NLRP12, NOTCH1, NOTCH2, NOTCH3, NOTCH4, NPM1, NRBP1, NRDC, NUAK1, NUAK2, NUB1, OGA, OXSR1, PAK1,
PAK2, PAK3, PAN2, PDGFRB, PDPK1, PHKG2, PIM1, PIM2, PKIA, PKIB, PKIG, PKMYT1, PKN1, PKN3, PLAT, PLK1, PLK3, PLS3, PPARA, PPARD, PPARG, PPARGC1A, PPP2CA, PPP2R1A, PRAG1,
PRKAA1, PRKAB1, PRKACA, PRKACB, PRKAG1, PRKAG2, PRKAR1B, PRKAR2A, PRKAR2B, PRKCA, PRKCB, PRKCD, PRKCE, PRKCG, PRKCH, PRKCI, PRKCQ, PRKCZ, PRKD1, PRKD2, PRKD3, PRKG1, PRKG2, PRMT6, PSEN1,
PSKH1, PSKH2, PSMD1, PSMD10, PSMD2, PSMD3, PSMD4, PTK2, PTK2B, PTPN11, PTPRC, PXK, RAD23B, RAD50, RAF1, RARA, RB1, RBL2, RCHY1, RELA, RGS2, RGS3, RIPK1, RIPK2, RIPK3,
RNF128, RNF180, RPS6KA1, RPS6KA2, RPS6KA3, RPS6KA4, RPS6KA5, RPS6KB1, RPS6KB2, RSF1, RYK, SCYL2, SFN, SFTPD, SGK1, SGK2, SGK3, SGSM3, SH2B2, SH3D19, SH3PXD2B, SHC1, SHH, SIGIRR, SIK2,
SIRT1, SLAMF7, SMAD2, SMAD3, SMAD4, SMAD7, SMURF1, SMURF2, SNRK, SNX6, SOCS1, SOCS7, SOX8, SPEG, SPRY2, SPRY4, SQSTM1, SRC, SRPK2, STAT1, STAT3, STAT5A, STAT5B, STK11, STK25,
STK26, STK3, STK32C, STK38, STK4, STRADA, STUB1, SUMO1, SUMO2, SYK, TAB2, TAF1, TAF8, TAOK2, TBCK, TBK1, TCF4, TCF7L2, TERF1, TESK1, TFAP4, TGFB1, TGFB1I1, TGFBR1, TGFBR2,
TIA1, TIGIT, TLR4, TLR9, TNF, TNIK, TNK2, TP53, TP73, TRAF2, TRAF6, TRIB1, TRIB3, TRIM28, TRIM9, TSC2, TSSK1B, TSSK2, TSSK4, TSSK6, TTK, TTN, UBE2D3, UBE3A, UBQLN4,
UBR2, UBR5, UBXN1, ULK1, ULK2, ULK4, USP19, USP34, USP39, USP44, USP5, VAV1, VCP, WEE1, WEE2, WNK2, WNT10B, WNT3A, WNT5B, WWTR1, YES1, YWHAB, YWHAE, YWHAG, YWHAH,
YWHAQ, YWHAZ, ZFP36, ZGPAT

Kinase: TRIB2 (tribbles pseudokinase 2)
